Organism: Homo sapiens
Source: Harmonizome dataset GO Biological Process Annotations 2015
Set type: biological process

Genes (17):
- MTHFD1 (methylenetetrahydrofolate dehydrogenase, cyclohydrolase and formyltetrahydrofolate synthetase 1)
- ALDH1L1 (aldehyde dehydrogenase 1 family member L1)
- ATIC (5-aminoimidazole-4-carboxamide ribonucleotide formyltransferase/IMP cyclohydrolase)
- DHFR2 (dihydrofolate reductase 2)
- MTHFD1L (methylenetetrahydrofolate dehydrogenase (NADP+ dependent) 1 like)
- TYMS (thymidylate synthetase)
- MTHFD2L (methylenetetrahydrofolate dehydrogenase (NADP+ dependent) 2 like)
- GART (phosphoribosylglycinamide formyltransferase, phosphoribosylglycinamide synthetase, phosphoribosylaminoimidazole synthetase)
- DHFR (dihydrofolate reductase)
- ALDH1L2 (aldehyde dehydrogenase 1 family member L2)
- GCH1 (GTP cyclohydrolase 1)
- FTCD (formimidoyltransferase cyclodeaminase)
- PIPOX (pipecolic acid and sarcosine oxidase)
- MTHFR (methylenetetrahydrofolate reductase)
- SHMT2 (serine hydroxymethyltransferase 2)
- MTHFD2 (methylenetetrahydrofolate dehydrogenase (NADP+ dependent) 2, methenyltetrahydrofolate cyclohydrolase)
- SHMT1 (serine hydroxymethyltransferase 1)

Gene set: tetrahydrofolate metabolic process
The chemical reactions and pathways involving tetrahydrofolate, 5,6,7,8-tetrahydrofolic acid, a folate derivative bearing additional hydrogens on the pterin group. (Gene Ontology, GO_0046653)
Link: http://amigo.geneontology.org/amigo/term/GO:0046653
